# hsa-miR-2114-3p

Organism: Homo sapiens
Source: ENCORI (starBase), predicted sites supported by Argonaute CLIP-seq

Targets (267):
ABCE1, ABHD2, AC004687.2, AC138696.1, ACTN4, ADAM10, AFG2B, AHCTF1, AL121594.1, AMOTL1, ANKRD17, ANKS1A, ANKS6, ANP32E, AP2M1, APOBEC3C, ARIH2, ASAP1, ATG16L1, ATP2B2, B4GALT1, B4GAT1, BAHCC1, BCCIP, BLOC1S5-TXNDC5,
BMPR2, BNIP2, BRD4, BRI3, BRI3BP, BTNL9, CAMSAP1, CBX3, CCNT2, CD44, CD99L2, CDC42EP3, CDC42SE1, CDK12, CDKN2AIP, CDV3, CEBPZOS, CELF1, CELSR3, CFL1, CHDH, CHMP3, CLIP4, CMIP, CNN2,
CNTN2, CSF1, CTDNEP1, CYB561, CYREN, CZIB, DCAF12, DCTN3, DCTPP1, DDI2, DDX28, DENND1A, DERL1, DHCR24, DLX1, DOK4, DPYSL2, DUSP1, E2F2, EAF1, EDA, EDEM3, EEIG2, EIF4A1, ELK4,
ELL2, ELOA, ERBB3, ESYT2, FADS1, FGF2, FOXD1, FOXQ1, FZR1, GATAD2A, GID4, GLI4, GOLGA3, GOLM1, GRSF1, GTF2F1, HABP4, HEG1, HNRNPU, HSPA4, IER5, IFNAR1, IGF1R, IL17RE, IL1R1,
IMPACT, ITSN2, KCTD7, KDM5C, KIF1A, KPNA6, KRT8, LCLAT1, LGALS3BP, LMBR1, LMO4, LTBP4, LZTS2, MANBAL, MAP2K2, MAPK8IP3, MARK2, MBTPS1, MECP2, MED1, MEF2A, MEF2C, MGLL, MMGT1, MRPS27,
NAA60, NAAA, NCAN, NCBP2, NCK2, NCOA2, NFATC3, NME3, NME4, NPR2, NSD1, NSMF, NUFIP2, NXPE3, PACS1, PARD3B, PBRM1, PDE4D, PDPN, PEG3, PEX11A, PGAP4, PHACTR4, PIAS3, PITHD1,
PLAGL2, PLEKHA2, PLP1, PLXND1, PMP22, PPP1R8, PRKDC, PRORP, PRR14L, PTPN14, PTPN2, PTPN4, QRICH1, RAB3B, RAD21, RALGAPA2, RALGPS2, RAPGEF5, RASAL2, RBFOX2, RHBDF2, RHOBTB3, RHOC, RLIM, RNF207,
RPL37, RTL10, S100A14, SACK1H, SALL1, SAR1B, SC5D, SCAMP5, SCARB1, SEC24D, SEC61A1, SENP2, SENP3-EIF4A1, SERINC3, SH2B1, SH3GLB2, SH3PXD2B, SIK2, SLC1A3, SLC25A44, SLC26A1, SLC29A1, SLC29A2, SLC35A4, SLC35E2B,
SLC44A1, SLC6A6, SLC9A1, SLF2, SMC1A, SMG1, SMUG1, SNX1, SNX12, SPARC, SPATS2L, SPINT2, SRCAP, SREBF1, SRPK1, SSR1, STAU1, STIM1, STK38, STK4, STRN, SUMO3, SUPT16H, SUPT4H1, TBC1D5,
TDRKH, TEAD1, TECR, TENT5A, TET3, TGFBR2, TGFBRAP1, TK2, TMEM109, TMEM203, TNFAIP2, TNFRSF21, TOM1L2, TP53INP2, TSPAN7, TXNDC5, UBE3C, UBP1, UBQLN1, UBXN2B, UBXN7, UCK2, UCP2, URM1, USP21,
VDAC1, VPS26B, WDCP, WDR26, WNK1, XPOT, XRN1, YY1, ZBTB10, ZBTB7B, ZC3H18, ZNF185, ZNF207, ZNF254, ZNF276, ZNF397, ZNF501
